Compounds and their targets, DGIdb
Organism: Homo sapiens

CRIZANLIZUMAB: SELP (antibody, blocker; ChEMBL, GuideToPharmacology, PharmGKB, TTD, TdgClinicalTrial); HBB (FDA, PharmGKB)
INCLACUMAB: SELP (antibody, inhibitor; ChEMBL, GuideToPharmacology); SELPLG (TTD)
RG-1512: SELP (inhibitor; ChEMBL)
RIVIPANSEL: SELP (inhibitor; ChEMBL, GuideToPharmacology, TTD, TdgClinicalTrial); SELE (inhibitor; ChEMBL, TTD, TdgClinicalTrial); SELL (inhibitor; ChEMBL, TTD, TdgClinicalTrial)
NEIHULIZUMAB: SELPLG (inhibitor; ChEMBL, TTD)
VX15/2503 VACCINE: SEMA4D (TdgClinicalTrial)
ORG-41841: SENP1 (DTC)
DNDI1417884: SENP1 (DTC); PSMD14 (DTC); RACGAP1 (DTC)
COMPOUND 8E [PMID: 23044371]: SENP1 (inhibitor; GuideToPharmacology)
BAS-0338868: SENP6 (DTC); SENP7 (DTC); CASP3 (DTC)
ST074946: SENP8 (inhibitor; GuideToPharmacology)
Alpha1-proteinase inhibitor (human) modified process: SERPINA1 (TTD)
AGTC-0106: SERPINA1 (TTD)
ALPHA 1-ANTITRYPSIN: SERPINA1 (TTD); ELANE (inhibitor; GuideToPharmacology, TEND, TdgClinicalTrial)
I-vation: SERPINA6 (TTD)
SULODEXIDE: SERPINC1 (TEND, TTD, TdgClinicalTrial); SERPIND1 (TEND, TdgClinicalTrial)
OPK-0018: SERPINC1 (TTD)
Heparin low molecular weight: SERPINC1 (TTD)
UNFRACTIONATED HEPARIN: SERPINC1 (TTD)
DOCIPARSTAT SODIUM: SERPINC1 (TTD)
M118: SERPINC1 (TTD)
DELPARANTAG: SERPINC1 (TTD)
RO-14: SERPINC1 (TTD)
MER-102: SERPINC1 (TTD)
2-O, 3-O DESULFATED HEPARIN: SERPINC1 (TdgClinicalTrial); HPSE (TdgClinicalTrial); F10 (TdgClinicalTrial)
PARNAPARIN SODIUM: SERPINC1 (activator; ChEMBL)
ARDEPARIN SODIUM: SERPINC1 (activator; ChEMBL)
BEMIPARIN SODIUM: SERPINC1 (activator; ChEMBL)
DANAPAROID SODIUM: SERPINC1 (activator; ChEMBL)
NADROPARIN CALCIUM: SERPINC1 (activator; ChEMBL); F10 (TTD)
ENOXAPARIN SODIUM: SERPINC1 (activator; ChEMBL, GuideToPharmacology, TEND, TTD); F2 (TdgClinicalTrial); ITGA2B (NCI)
DANAPAROID: SERPINC1 (activator; GuideToPharmacology); F10 (TTD)
SEMULOPARIN SODIUM: SERPINC1 (inhibitor; ChEMBL)
TIPLASININ: SERPINE1 (DTC)
THROMBOLYTIC AGENT: SERPINE1 (NCI)
THR-18: SERPINE1 (TTD)
DIAPLASININ: SERPINE1 (TTD)
ALEPLASININ: SERPINE1 (inhibitor; ChEMBL, TTD)
PEDF gene therapy: SERPINF1 (TTD)
AdPEDR: SERPINF1 (TTD)
